# ZKSCAN5 (zinc finger with KRAB and SCAN domains 5)

Organism: Homo sapiens
Source: ChEA3 tissue library, innate immunity
Content: genes co-expressed with the factor in samples of this tissue

Co-expressed genes (300):
RPS6KB1, SART3, TAF5, CSTF3, PAPOLG, TLK2, DNAJA1, PIP5K1A, SLU7, SENP1, GPBP1, RAB21, RBBP5, C5orf34, SNIP1, PSMD12, ZCCHC3, ZC3H18, RAB3IP, ZCCHC8, LARP4, BRIP1, STAG1, HNRNPC, VIRMA,
DNAJC27, SUB1, ILF2, SPART, PRDM11, TBC1D15, TAF7, YME1L1, PCF11, OSBP, SIX4, ALDH8A1, LEMD3, TTF1, TUFT1, KIF18A, ATAD5, MED13, ZNF473, ADAM20P1, DNAJB4, NFAT5, RGPD3, YTHDC1, MIER3,
RNF8, DLX2, CCNT1, ARID4B, CUL3, HELQ, HSP90AB1, ERCC6L2, JADE3, TMEM81, UBA6, ZNF766, NUP50, SLC25A44, TOP1, LMNB1, DNA2, RRAGC, SMARCA5, RP11-551L14.7, WDR75, KANSL1L, ICE1, SLC10A5, CSPP1,
RBM27, ZNF175, SMU1, CCDC77, SMC4, LRIT3, GUCA1B, FXR1, ZNF211, TXNL4B, SRP68, CREBRF, FAM78B, PPP2R2A, C21orf91, EZH2, NUP160, HSP90AA1, NUDCD1, MTFR2, VCPIP1, CHD2, CEP162, ADAR, IP6K2,
GCNA, UPF2, ZNF721, ZNF140, INTS2, RBM34, CCDC17, ASAH2B, CCDC62, ZNF3, SBNO1, ZKSCAN8P1, HNRNPM, RP11-717K11.2, HOXB3, NUP133, RP11-213G2.3, TRIM5, SLC6A13, CAND1, SPDL1, PLK4, RBBP6, UBR5, CUL1,
LIN52, KRIT1, ARHGAP42, SCAF8, YOD1, CNOT4, RC3H2, SMG7, STEEP1, CRNKL1, HBS1L, MIA3, CENPL, TINCR, ARL13B, SCML2, CDH17, RRN3, YTHDF1, CTD-2318O12.1, HMMR, ASAH2, DLGAP5, AP1G1, RP11-22B23.2,
AC005682.6, MED13L, KIF14, DNAJC12, ZSCAN9, LSMEM1, UTP14C, CYB5B, RUMY2, BRAF, NUSAP1, PPP6R3, EXOSC9, ACRV1, LNP1, UBR1, C2orf66, USP37, CEP95, NPM1, SAMD9L, ZNF670, MTNAP1, LMTK2, WDHD1,
RAD21, BAZ1B, TGS1, SPAG5, TP63, EXO1, WDR59, HRK, BRD8, HAUS6, PSMC3IP, SIRT1, TARS1, CH507-236L23.2, CH507-338C24.2, MED1, CTD-2561J22.2, TIGD3, ONECUT2, ZBTB5, ZBTB11, TRIP11, DDX50, SRSF3, SAMD9,
KARS1, KDM5A, NT5C3A, HSPA4, PHF8, GKAP1, MAP3K19, CHD8, POLR2A, TERF2, PPM1D, NFYA, KLHL15, ABCF1, VEZT, ASPM, SMAD4, PPP4R2, RAB3GAP2, CDCA2, XRN1, NPIPB6, NKD2, SPTY2D1, DNAH10,
NDC80, CERS6, PSMA2, RP11-15H20.8, ATAD2, PDZK1P1, AFF4, HPX, HCFC2, MCOLN2, SF3B3, RSPH4A, MELK, RSBN1L, STRN3, DNM1L, ZNF778, ZUP1, NUP205, NUP153, BORA, NUF2, NVL, BAIAP2L1, YTHDF3,
DDX23, PMS2CL, LRRC37B, DHX36, USP42, ORC1, CDC27, PKN3, BPTF, SUPT16H, USP1, SMG1P6, UTP20, RFC1, EIF2AK2, FYTTD1, SNAPC1, ZNF654, TBCEL, LVRN, NPY1R, ZC3H4, AURKC, TAF7L, MAP2K4,
APPBP2, EPC1, UBR4, ACTR6, ZNF432, KCTD14, SMARCD1, STIL, PDZK1, RORB, DUSP5, HNRNPCP1, CTD-2666L21.1, ANKRD31, DIP2B, RP11-111F5.5, RPS15AP36, KIF11, OTUD3, LRRIQ4, TOP2A, ZNF555, MPHOSPH9, ZRANB3, LGI4
